Organism: Gallus gallus
Source: Gene Ontology annotations
Aspect: molecular function
Evidence codes: IBA biological aspect of ancestor; IEA electronic annotation; ISS sequence or structural similarity

Genes annotated directly (3):
- INPP5J (inositol polyphosphate-5-phosphatase J): enables, IBA
- INPP5K (inositol polyphosphate-5-phosphatase K): enables, IBA; IEA
- MINPP1 (multiple inositol-polyphosphate phosphatase 1): enables, IEA; ISS

Further genes annotated to more specific terms (8):
SYNJ2, INPP5E, OCRL, INPPL1B, INPP5A, INPP5B, SYNJ1, INPP5D

GO term: inositol trisphosphate phosphatase activity
Catalysis of the reaction: myo-inositol trisphosphate + H2O = myo-inositol bisphosphate + phosphate.
Identifier: GO:0046030
Synonyms: IP(3) phosphatase activity; IP3 phosphatase activity
Parent terms: is a inositol phosphate phosphatase activity
Child terms with annotated genes: inositol-polyphosphate 5-phosphatase activity (9)
